Organism: Mus musculus
Source: miEAA, GO Annotations indirect mature

microRNAs (11):
mmu-miR-1195, mmu-miR-1188-5p, mmu-miR-3089-5p, mmu-miR-466l-3p, mmu-miR-410-3p, mmu-miR-344e-3p, mmu-miR-495-3p, mmu-miR-344d-3p, mmu-miR-546, mmu-miR-1192, mmu-miR-139-5p

microRNA set: fructose-6-phosphate binding (GO:0070095)
